Organism: Homo sapiens
Source: Orphanet rare diseases and associated genes

Associated genes (2):
- PPP1CB (protein phosphatase 1 catalytic subunit beta): disease-causing germline mutation(s), PMID:27264673 PMID:27868344 PMID:28211982
- SHOC2 (SHOC2 leucine rich repeat scaffold protein): disease-causing germline mutation(s), PMID:19684605

Disease: Noonan syndrome-like disorder with loose anagen hair
A Noonan-related syndrome, characterized by facial anomalies suggestive of Noonan syndrome, loose anagen hair, frequent congenital heart defects, distinctive skin features (darkly pigmented skin, keratosis pilaris, eczema or ichthyosis), and short stature that is often associated with a growth hormone deficiency. Psychomotor delay with attention deficit/hyperactivity disorder (ADHD) is frequently observed.
Identifier: ORPHA:2701
Parent terms: is a Syndrome associated with hypertrophic cardiomyopathy; is a Noonan syndrome and Noonan-related syndrome; is a Syndromic outer canthal malposition; is a Multiple congenital anomalies/dysmorphic syndrome-intellectual disability; is a Genetic alopecia; is a Genetic multiple congenital anomalies/dysmorphic syndrome-intellectual disability; is a Alopecia
